# regulation of leukocyte adhesion to vascular endothelial cell

Organism: Rattus norvegicus
Source: Gene Ontology annotations
Aspect: biological process
Evidence codes: ISO sequence orthology

Any process that modulates the frequency, rate or extent of leukocyte adhesion to vascular endothelial cell.

Genes annotated directly (1):
- Fut7 (fucosyltransferase 7): involved in, ISO

Further genes annotated to more specific terms (46):
Alox5, Capn1, Ccl21, Ccl25, Ccl28, Ccr2, Chst2, Chst4, Cxcl12, Efnb2, Elane, Epha4, Ets1, Fut4, Fut9, Gcnt1, Gp1ba, Icam1, Il6, Irak1, Itga4, Itgb2, Klf4, Mdk, Mir125a,
Mir141, Mir146a, Mir21, Mir221, Mir222, Mir31, Mir92a1, Mir92a2, Mirlet7g, Nfat5, Pawr, Ptafr, Rela, Rhoa, Sele, Sell, Selp, St3gal4, Tnf, Traf6, Zdhhc21

Identifier: GO:1904994
Parent terms: is a regulation of leukocyte cell-cell adhesion
Regulates: regulates leukocyte adhesion to vascular endothelial cell
Child terms with annotated genes: regulation of leukocyte tethering or rolling (21); negative regulation of leukocyte adhesion to vascular endothelial cell (13); positive regulation of leukocyte adhesion to vascular endothelial cell (33); regulation of leukocyte adhesion to arterial endothelial cell (9)
